# histone demethylase activity

Organism: Schizosaccharomyces pombe
Source: Gene Ontology annotations
Aspect: molecular function
Evidence codes: IBA biological aspect of ancestor; ISM sequence model

Catalysis of the removal of a methyl group from a histone.

Genes annotated directly (2):
- jmj4 (histone demethylase Jmj4): enables, ISM
- epe1 (Jmjc domain-containing protein Epe1): enables, IBA

Shown not to apply (1):
- msc1 (Swr1 complex histone demethylase subunit Msc1): enables, IBA

Further genes annotated to more specific terms (5):
lid2, lsd2, lsd1, jmj3, jmj2

Identifier: GO:0032452
Parent terms: is a protein demethylase activity; is a histone modifying activity
Child terms with annotated genes: histone H3 demethylase activity (6)
